MFM-223
Homo sapiens, Harmonizome dataset Sanger Dependency Map Cancer Cell Line Proteomics

cell line derived from Breast Carcinoma Metastasis (Cell Model Passports, SIDM00332)

Link: https://cellmodelpassports.sanger.ac.uk/passports/SIDM00332
Set type: cell line
Association: gene-cell line associations by differential expression of genes across cell lines
Measurement: protein expression by mass spectrometry

Higher abundance (100):
- NANS (N-acetylneuraminate synthase)
- NAGK (N-acetylglucosamine kinase)
- TATDN1 (TatD DNase domain containing 1)
- VDAC2 (voltage dependent anion channel 2)
- DNAJC1 (DnaJ heat shock protein family (Hsp40) member C1)
- LOC100653005
- CASK (calcium/calmodulin dependent serine protein kinase)
- GYG1 (glycogenin 1)
- FBXO22 (F-box protein 22)
- CHMP4B (charged multivesicular body protein 4B)
- SH3GLB2 (SH3 domain containing GRB2 like, endophilin B2)
- S100A13 (S100 calcium binding protein A13)
- C19orf53 (chromosome 19 open reading frame 53)
- SUN5 (Sad1 and UNC84 domain containing 5)
- NR2C2AP (nuclear receptor 2C2 associated protein)
- CC2D1A (coiled-coil and C2 domain containing 1A)
- RAD23A (RAD23 nucleotide excision repair protein A)
- NACC1 (nucleus accumbens associated 1)
- MAP1S (microtubule associated protein 1S)
- GDPD1 (glycerophosphodiester phosphodiesterase domain containing 1)
- MAGED2 (MAGE family member D2)
- PIK3R4 (phosphoinositide-3-kinase regulatory subunit 4)
- VCL (vinculin)
- CRTC1 (CREB regulated transcription coactivator 1)
- CMBL (carboxymethylenebutenolidase homolog)
- PPT1 (palmitoyl-protein thioesterase 1)
- SNCG (synuclein gamma)
- AIP (AHR interacting HSP90 co-chaperone)
- GBP1 (guanylate binding protein 1)
- COMT (catechol-O-methyltransferase)
- NLGN1 (neuroligin 1)
- RALYL (RALY RNA binding protein like)
- CORO1B (coronin 1B)
- DNAJC21 (DnaJ heat shock protein family (Hsp40) member C21)
- RAB5A (RAB5A, member RAS oncogene family)
- DNAJB4 (DnaJ heat shock protein family (Hsp40) member B4)
- DHRS7B (dehydrogenase/reductase 7B)
- TSTD1 (thiosulfate sulfurtransferase like domain containing 1)
- ASH2L (ASH2 like, histone lysine methyltransferase complex subunit)
- RBPJ (recombination signal binding protein for immunoglobulin kappa J region)
- MYO9B (myosin IXB)
- PDXDC1 (pyridoxal dependent decarboxylase domain containing 1)
- TMEM65 (transmembrane protein 65)
- CAMK2G (calcium/calmodulin dependent protein kinase II gamma)
- CCDC124 (coiled-coil domain containing 124)
- ANXA11 (annexin A11)
- ERLIN2 (ER lipid raft associated 2)
- EPN3 (epsin 3)
- STK24 (serine/threonine kinase 24)
- QRSL1 (glutaminyl-tRNA amidotransferase subunit QRSL1)
- SYAP1 (synapse associated protein 1)
- GOLGA5 (golgin A5)
- CCDC6 (coiled-coil domain containing 6)
- MTA3 (metastasis associated 1 family member 3)
- UPF1 (UPF1 RNA helicase and ATPase)
- SEC13 (SEC13 homolog, nuclear pore and COPII component)
- COG3 (component of oligomeric golgi complex 3)
- PDCD6IP (programmed cell death 6 interacting protein)
- NOVA2 (NOVA alternative splicing regulator 2)
- ADK (adenosine kinase)
- USE1 (unconventional SNARE in the ER 1)
- TFG (trafficking from ER to golgi regulator)
- NOTCH4 (notch receptor 4)
- PRRC1 (proline rich coiled-coil 1)
- UBA1 (ubiquitin like modifier activating enzyme 1)
- SIDT1 (SID1 transmembrane family member 1)
- HACL2 (2-hydroxyacyl-CoA lyase 2)
- CHMP2A (charged multivesicular body protein 2A)
- ALDH3A2 (aldehyde dehydrogenase 3 family member A2)
- MEA1 (male-enhanced antigen 1)
- CRABP2 (cellular retinoic acid binding protein 2)
- LPCAT4 (lysophosphatidylcholine acyltransferase 4)
- GOLPH3 (golgi phosphoprotein 3)
- TMEM11 (transmembrane protein 11)
- PGLS (6-phosphogluconolactonase)
- FILIP1 (filamin A interacting protein 1)
- EIF4EBP1 (eukaryotic translation initiation factor 4E binding protein 1)
- FUT8 (fucosyltransferase 8)
- SEC24C (SEC24 homolog C, COPII component)
- SEC23A (SEC23 homolog A, COPII component)
- ANK3 (ankyrin 3)
- HEBP2 (heme binding protein 2)
- RAB11FIP1 (RAB11 family interacting protein 1)
- COMTD1 (catechol-O-methyltransferase domain containing 1)
- HDGF (heparin binding growth factor)
- HUWE1 (HECT, UBA and WWE domain containing E3 ubiquitin protein ligase 1)
- EPN2 (epsin 2)
- LOC100507393 (putative uncharacterized protein FLJ44672-like)
- CLTB (clathrin light chain B)
- MCTP1 (multiple C2 and transmembrane domain containing 1)
- NDFIP1 (Nedd4 family interacting protein 1)
- BABAM1 (BRISC and BRCA1 A complex member 1)
- LMCD1 (LIM and cysteine rich domains 1)
- S100A16 (S100 calcium binding protein A16)
- TMED9 (transmembrane p24 trafficking protein 9)
- MAP2K3 (mitogen-activated protein kinase kinase 3)
- GORASP2 (golgi reassembly stacking protein 2)
- GNPNAT1 (glucosamine-phosphate N-acetyltransferase 1)
- ZFP36L1 (ZFP36 like 1 zinc finger CCCH-type)
- PIK3R2 (phosphoinositide-3-kinase regulatory subunit 2)

Lower abundance (99):
- DNAAF10 (dynein axonemal assembly factor 10)
- MRPS28 (mitochondrial ribosomal protein S28)
- NDUFB4 (NADH:ubiquinone oxidoreductase subunit B4)
- MRPS24 (mitochondrial ribosomal protein S24)
- NDUFB9 (NADH:ubiquinone oxidoreductase subunit B9)
- NDUFS8 (NADH:ubiquinone oxidoreductase core subunit S8)
- NOC4L (nucleolar complex associated 4 homolog)
- CDKN2AIP (CDKN2A interacting protein)
- TIMM13 (translocase of inner mitochondrial membrane 13)
- NDUFA2 (NADH:ubiquinone oxidoreductase subunit A2)
- GSTM2 (glutathione S-transferase mu 2)
- NDUFA12 (NADH:ubiquinone oxidoreductase subunit A12)
- ABT1 (activator of basal transcription 1)
- RRP1 (ribosomal RNA processing 1)
- NDUFS7 (NADH:ubiquinone oxidoreductase core subunit S7)
- ADPGK (ADP dependent glucokinase)
- MRPS23 (mitochondrial ribosomal protein S23)
- PROM2 (prominin 2)
- DDX28 (DEAD-box helicase 28)
- ITSN1 (intersectin 1)
- TOMM22 (translocase of outer mitochondrial membrane 22)
- AGK (acylglycerol kinase)
- NFKBIB (NFKB inhibitor beta)
- RRP36 (ribosomal RNA processing 36)
- TECR (trans-2,3-enoyl-CoA reductase)
- MRPL41 (mitochondrial ribosomal protein L41)
- UQCR10 (ubiquinol-cytochrome c reductase, complex III subunit X)
- CCDC86 (coiled-coil domain containing 86)
- TOMM40 (translocase of outer mitochondrial membrane 40)
- COX5B (cytochrome c oxidase subunit 5B)
- COX5A (cytochrome c oxidase subunit 5A)
- TERF2 (telomeric repeat binding factor 2)
- TXNIP (thioredoxin interacting protein)
- MRPL14 (mitochondrial ribosomal protein L14)
- COX7A2 (cytochrome c oxidase subunit 7A2)
- TRIM9 (tripartite motif containing 9)
- LRRC34 (leucine rich repeat containing 34)
- SP3 (Sp3 transcription factor)
- SLC25A4 (solute carrier family 25 member 4)
- UQCRC2 (ubiquinol-cytochrome c reductase core protein 2)
- KRR1 (KRR1 small subunit processome component)
- NDUFB1 (NADH:ubiquinone oxidoreductase subunit B1)
- DHX37 (DEAH-box helicase 37)
- GPR35 (G protein-coupled receptor 35)
- RPL7L1 (ribosomal protein L7 like 1)
- KHNYN (KH and NYN domain containing)
- NDUFS2 (NADH:ubiquinone oxidoreductase core subunit S2)
- NDUFA5 (NADH:ubiquinone oxidoreductase subunit A5)
- UQCRB (ubiquinol-cytochrome c reductase binding protein)
- RPS6KB1 (ribosomal protein S6 kinase B1)
- MYL11 (myosin light chain 11)
- OR4K3 (olfactory receptor family 4 subfamily K member 3 (gene/pseudogene))
- NDUFS1 (NADH:ubiquinone oxidoreductase core subunit S1)
- NDUFB3 (NADH:ubiquinone oxidoreductase subunit B3)
- WDR74 (WD repeat domain 74)
- NDUFA7 (NADH:ubiquinone oxidoreductase subunit A7)
- COXFA4 (cytochrome c oxidase associated subunit FA4)
- GFM2 (GTP dependent ribosome recycling factor mitochondrial GFM2)
- PRKDC (protein kinase, DNA-activated, catalytic subunit)
- PVR (PVR cell adhesion molecule)
- MRPL39 (mitochondrial ribosomal protein L39)
- SIRT3 (sirtuin 3)
- CHAF1A (chromatin assembly factor 1 subunit A)
- MRPL1 (mitochondrial ribosomal protein L1)
- MT-CO2 (mitochondrially encoded cytochrome c oxidase II)
- MRPL19 (mitochondrial ribosomal protein L19)
- NGRN (neugrin, neurite outgrowth associated)
- COX6C (cytochrome c oxidase subunit 6C)
- COX6B1 (cytochrome c oxidase subunit 6B1)
- CHUK (component of inhibitor of nuclear factor kappa B kinase complex)
- INO80B (INO80 complex subunit B)
- NDUFB7 (NADH:ubiquinone oxidoreductase subunit B7)
- LOC105371745
- NDUFS3 (NADH:ubiquinone oxidoreductase core subunit S3)
- WDR75 (WD repeat domain 75)
- MRPL21 (mitochondrial ribosomal protein L21)
- COX7C (cytochrome c oxidase subunit 7C)
- TDP2 (tyrosyl-DNA phosphodiesterase 2)
- NEDE (nephropathy, progressive, with deafness)
- MRPL43 (mitochondrial ribosomal protein L43)
- NOM1 (nucleolar protein with MIF4G domain 1)
- IVD (isovaleryl-CoA dehydrogenase)
- BRAT1 (BRCA1 associated ATM activator 1)
- HECTD3 (HECT domain E3 ubiquitin protein ligase 3)
- METTL16 (methyltransferase 16, RNA N6-adenosine)
- MRPL18 (mitochondrial ribosomal protein L18)
- UQCRC1 (ubiquinol-cytochrome c reductase core protein 1)
- TOMM20 (translocase of outer mitochondrial membrane 20)
- NDUFA10 (NADH:ubiquinone oxidoreductase subunit A10)
- MRPS33 (mitochondrial ribosomal protein S33)
- NDUFS6 (NADH:ubiquinone oxidoreductase subunit S6)
- MKKS (MKKS centrosomal shuttling protein)
- CTU2 (cytosolic thiouridylase subunit 2)
- MRPL32 (mitochondrial ribosomal protein L32)
- DNMT3A (DNA methyltransferase 3 alpha)
- SMARCA2 (SWI/SNF related BAF chromatin remodeling complex subunit ATPase 2)
- YES1 (YES proto-oncogene 1, Src family tyrosine kinase)
- NDUFA13 (NADH:ubiquinone oxidoreductase subunit A13)
- NDUFA6 (NADH:ubiquinone oxidoreductase subunit A6)
